# priming

Organism: Homo sapiens
Source: Harmonizome dataset GeneRIF Biological Term Annotations
Set type: biological term
Association: gene-biological term associations from literature-supported statements describing functions of genes
Measurement: association by literature curation

Genes (155):
IFNA1, CRH, CIITA, ROCK1, C6, LCP2, ZAP70, NCF1B, CTNNB1, RIGI, IRF1, IL5, NOX4, ITK, NEK1, ADCYAP1, TLR5, GNLY, HMOX1, IL1B, C5AR1, POU2F1, MAPK1, ILF3, IKBKB,
RAC1, MAGEA3, MAPK3, CD40LG, P2RX1, CXCL2, IL15, CRHR1, RHOA, IL6, TLR4, IL23A, IL18, CD2, SIGLEC8, ICAM1, VEGFA, HGF, HLA-A, MAGEA1, NOS2, DLL4, BCL2L1, APOH, CDKN1A,
MYD88, PTK2, FGFR1, IFNG, FGF1, ATR, LURAP1, IL1RN, FOXP3, ILF2, TPH1, NOTCH1, TPT1, CD207, DUSP1, CD40, RET, SPHK1, UNC13D, NOTCH2, IL1A, GBP5, CSF1, CASP8, IDO1,
TNFRSF1A, CD28, CD86, PGR, CYSLTR2, ITGB3, BTNL8, AURKB, NOD1, IL4, CD274, C5, TLR3, CAMK2B, IL7, GSK3B, MAP3K7, RAD52, CD80, CFTR, BAX, NLRP3, IL12A, CYP2E1, PIN1,
DRD4, CCL3, MYC, CD47, AR, NTMT1, CSF2, NTMT2, CLCN3, CD14, CASP2, CAMK4, EGFR, IL12B, TICAM1, AHR, TGFB1, SOX17, CASP4, ITGA2B, CSNK2A1, CD69, IL10, KITLG, IL17D,
LCP1, HMGB1, ITGB1, CYBB, LYN, PRKCB, CXCL1, ITGA4, CXCR4, TNF, ATRIP, TLR2, MSR1, SERPINA1, NFKB1, CXCL8, MAPK14, CCL4, LBP, IL2, BCAR1, CYP17A1, IRF8, PDCD1, BAG4,
PLK1, TLR8, AKT1, STAT1, CSF1R
